Organism: Homo sapiens
Source: miEAA, GO Annotations indirect mature

microRNAs (69):
hsa-miR-140-5p hsa-miR-588 hsa-miR-329-3p hsa-miR-212-5p hsa-miR-382-5p hsa-miR-6842-3p hsa-miR-362-3p hsa-miR-26a-5p hsa-miR-6718-5p hsa-miR-330-3p hsa-miR-6768-3p hsa-miR-4460 hsa-miR-6843-3p hsa-miR-203b-5p hsa-miR-196a-5p hsa-miR-1273h-3p hsa-miR-3934-5p hsa-miR-3668 hsa-miR-548s hsa-miR-484 hsa-miR-640 hsa-miR-3663-5p hsa-miR-21-5p hsa-miR-1228-3p hsa-miR-26b-5p
hsa-miR-616-5p hsa-miR-4659a-3p hsa-miR-182-5p hsa-miR-4659b-3p hsa-miR-125b-5p hsa-miR-5697 hsa-miR-371b-5p hsa-miR-548an hsa-miR-2467-3p hsa-miR-4465 hsa-miR-4470 hsa-miR-495-5p hsa-miR-6848-3p hsa-miR-129-5p hsa-miR-647 hsa-miR-373-5p hsa-miR-3924 hsa-miR-6813-3p hsa-miR-4701-5p hsa-miR-4778-3p hsa-miR-371a-5p hsa-miR-4484 hsa-miR-1297 hsa-miR-646 hsa-miR-764
hsa-miR-373-3p hsa-miR-1224-3p hsa-miR-8078 hsa-miR-33b-5p hsa-miR-372-5p hsa-miR-7852-3p hsa-miR-4755-3p hsa-miR-590-5p hsa-miR-1468-3p hsa-miR-5681b hsa-miR-6875-3p hsa-miR-3678-3p hsa-miR-33a-5p hsa-miR-3187-3p hsa-miR-4435 hsa-miR-6131 hsa-miR-519d-5p hsa-miR-125a-3p hsa-miR-8485

microRNA set: glycolipid transfer activity (GO:0017089)
